nucleotide-excision repair factor 3 complex
Homo sapiens, Enrichr library Jensen COMPARTMENTS

Set type: proteins located in a subcellular compartment
Resource: http://compartments.jensenlab.org/

Genes (65):
PMCH, RASGRF2, CCR3, MMD, ECM2, NRG1, ADRA1A, IMPG1, AREG, SLC18A1, RALGDS, NEFM, SRSF1, SLC16A6, ERCC5, ADAM28, PENK, FGF17, CHRNA6, DLGAP2, FZD3, FBN2, NPTX1, NECTIN1, SYNCRIP,
STX1A, FEN1, HAPLN1, AFDN, CHRNB3, DRD1, EGR4, S100B, MCPH1, ARHGEF10, PPP3CC, POU4F1, ERCC3, FADS3, CHRNA2, ADRA1D, NTSR1, FGF20, XPC, DUSP4, DPYSL2, EPHA4, NEGR1, REV3L, NKX2-8,
ARHGAP6, DKK4, THBD, NECTIN3, SLC16A5, ADAM23, FGFR1, NEFH, TUFT1, EGR3, TLL1, SFRP1, GRIA3, FZD9, LGI1
